Phenotype: Erythroid hypoplasia
Species: Homo sapiens
Database: Human Phenotype Ontology gene annotations
Description: Decreased count of erythroid precursor cells, that is, erythroid lineage cells in the bone marrow.
Identifier: HP:0012133
Synonyms: Erythroblastopenia
Parent terms: is a Abnormal number of erythroid precursors

Genes with this phenotype in their diseases (31):
- ADA2 (adenosine deaminase 2): Diamond-Blackfan anemia (ORPHA:124, frequent)
- G6PC3 (glucose-6-phosphatase catalytic subunit 3): autosomal recessive severe congenital neutropenia due to G6PC3 deficiency (OMIM:612541)
- GATA1 (GATA binding protein 1): Diamond-Blackfan anemia (ORPHA:124, frequent)
- HEATR3 (HEAT repeat containing 3): Diamond-Blackfan anemia 21 (OMIM:620072, 2/2); Diamond-Blackfan anemia (ORPHA:124, frequent)
- RPL11 (ribosomal protein L11): Diamond-Blackfan anemia (ORPHA:124, frequent)
- RPL15 (ribosomal protein L15): Diamond-Blackfan anemia (ORPHA:124, frequent)
- RPL18 (ribosomal protein L18): Diamond-Blackfan anemia (ORPHA:124, frequent); Diamond-Blackfan anemia 18 (OMIM:618310, 2/2)
- RPL26 (ribosomal protein L26): Diamond-Blackfan anemia (ORPHA:124, frequent)
- RPL27 (ribosomal protein L27): Diamond-Blackfan anemia (ORPHA:124, frequent)
- RPL31 (ribosomal protein L31): Diamond-Blackfan anemia (ORPHA:124, frequent)
- RPL35 (ribosomal protein L35): Diamond-Blackfan anemia (ORPHA:124, frequent)
- RPL35A (ribosomal protein L35a): Diamond-Blackfan anemia (ORPHA:124, frequent); Diamond-Blackfan anemia 5 (OMIM:612528)
- RPL5 (ribosomal protein L5): Diamond-Blackfan anemia (ORPHA:124, frequent)
- RPL8 (ribosomal protein L8): Diamond-Blackfan anemia (ORPHA:124, frequent)
- RPL9 (ribosomal protein L9): Diamond-Blackfan anemia (ORPHA:124, frequent)
- RPS10 (ribosomal protein S10): Diamond-Blackfan anemia (ORPHA:124, frequent)
- RPS14 (ribosomal protein S14): chromosome 5q deletion syndrome (OMIM:153550); Myelodysplastic syndrome associated with isolated del(5q) chromosome abnormality (ORPHA:86841, frequent)
- RPS15A (ribosomal protein S15a): Diamond-Blackfan anemia (ORPHA:124, frequent); Diamond-Blackfan anemia 20 (OMIM:618313)
- RPS17 (ribosomal protein S17): Diamond-Blackfan anemia (ORPHA:124, frequent); Diamond-Blackfan anemia 4 (OMIM:612527)
- RPS19 (ribosomal protein S19): Diamond-Blackfan anemia (ORPHA:124, frequent)
- RPS20 (ribosomal protein S20): Diamond-Blackfan anemia (ORPHA:124, frequent)
- RPS24 (ribosomal protein S24): Diamond-Blackfan anemia (ORPHA:124, frequent)
- RPS26 (ribosomal protein S26): Diamond-Blackfan anemia (ORPHA:124, frequent)
- RPS27 (ribosomal protein S27): Diamond-Blackfan anemia (ORPHA:124, frequent)
- RPS28 (ribosomal protein S28): Diamond-Blackfan anemia (ORPHA:124, frequent)
- RPS29 (ribosomal protein S29): Diamond-Blackfan anemia (ORPHA:124, frequent)
- RPS7 (ribosomal protein S7): Diamond-Blackfan anemia (ORPHA:124, frequent)
- TCN2 (transcobalamin 2): transcobalamin II deficiency (OMIM:275350, 1/1)
- TET2 (tet methylcytosine dioxygenase 2): Myelodysplastic neoplasm with low blasts (ORPHA:98826, frequent)
- TP53 (tumor protein p53): bone marrow failure syndrome 5 (OMIM:618165, 2/2)
- TSR2 (TSR2 ribosome maturation factor): Diamond-Blackfan anemia (ORPHA:124, frequent)
